# Takotsubo Cardiomyopathy

Organism: Homo sapiens
Source: Harmonizome dataset HuGE Navigator Gene-Phenotype Associations
Set type: phenotype
Association: gene-phenotype associations by automated GWAS curation
Measurement: genetic association by text-mining

Transient left ventricular apical ballooning syndrome or takotsubo cardiomyopathy is characterized by transient regional systolic dysfunction involving the left ventricular apex and/or mid-ventricle in the absence of obstructive coronary disease on coronary angiography. Patients present with an abrupt onset of angina-like chest pain, and have diffuse T-wave inversion, sometimes preceded by ST-segment elevation, and mild cardiac enzyme elevation. (Human Phenotype Ontology, HP_0011665)

Genes (7):
- ADRB1 (adrenoceptor beta 1)
- ADRB2 (adrenoceptor beta 2)
- AR (androgen receptor)
- COMT (catechol-O-methyltransferase)
- ESR1 (estrogen receptor 1)
- GNAS (GNAS complex locus)
- GRK5 (G protein-coupled receptor kinase 5)
